PMC5777301 F1
Homo sapiens, Enrichr library PFOCR Pathways 2023

Study: PMC5777301
Set type: genes read from a pathway figure of a published paper
Resource: https://pfocr.wikipathways.org/

Genes (9):
STAT1, IFNAR1, ISG15, IFNAR2, USP18, STAT2, IRF9, TYK2, JAK1
